# renal sodium excretion

Organism: Bos taurus
Source: Gene Ontology annotations
Aspect: biological process
Evidence codes: IEA electronic annotation

The elimination of sodium ions from peritubular capillaries (or surrounding hemolymph in invertebrates) into the renal tubules to be incorporated subsequently into the urine.

Genes annotated directly (1):
- EDNRB (endothelin receptor type B): involved in, IEA

Identifier: GO:0035812
Parent terms: is a renal tubular secretion; part of sodium ion homeostasis
